# MP:0004948 abnormal neuronal precursor proliferation

Organism: Mus musculus
Source: Enrichr library MGI Mammalian Phenotype 2017
Set type: genes associated with a phenotype

Genes (51):
Bbs1, Cdon, Chd7, Cnr1, Crmp1, Cux2, Dgcr8, Dmrta2, Eml1, Ferd3l, Fmr1, Foxg1, Gap43, Gdpd5, Gfra3, Gnb1, Gpr37l1, Hltf, Hprt1, Id2, Katnb1, Kdm2b, Kif20b, Kif26a, Lhx5,
Llgl1, Lmnb1, Lmnb2, Mcph1, Mir34a, Ncor2, Neil3, Neurog2, Nos3, Nr2e1, Pax6, Phox2b, Prkab1, Prnp, Psen1, Pura, Rbl1, Smarca1, Sox11, Tdo2, Tert, TP53BP2, Trpv1, Tubb2b, Wdfy3,
Zbtb18
